microRNA set: RNA polymerase II CTD heptapeptide repeat phosphatase activity (GO:0008420)
Species: Mus musculus
Database: miEAA, GO Annotations indirect mature

microRNAs (13):
- mmu-miR-124-3p
- mmu-miR-129-5p
- mmu-miR-15a-5p
- mmu-miR-181a-5p
- mmu-miR-190a-5p
- mmu-miR-26a-5p
- mmu-miR-338-5p
- mmu-miR-34b-5p
- mmu-miR-450b-5p
- mmu-miR-677-5p
- mmu-miR-686
- mmu-miR-758-3p
- mmu-miR-9-5p
